Organism: Mus musculus
Source: Gene Ontology annotations
Aspect: biological process
Evidence codes: ISO sequence orthology; ISS sequence or structural similarity

Genes annotated directly (2):
- Clasp1 (CLIP associating protein 1): involved in, ISO
- Fkbp4 (FK506 binding protein 4): involved in, ISS

Further genes annotated to more specific terms (51):
Dyrk1a, Cib1, Eml4, Map1b, Hdgfl3, Sgk1, Apc2, Inpp5j, Hdac6, Camsap1, Trim54, Katnb1, Arhgef7, Fgf13, Taok1, Wdr47, Nav3, Map6d1, Clip3, Mapre1, Stmn2, Snca, Gas2l1, Camsap2, Bmerb1,
Arhgef2, Gas2l2, Cdh5, Ckap2, Map2, Rp1, Camsap3, Diaph3, Ckap2l, Capzb, Mid1ip1, Spef1, Clasp2, Tubb4a, Mid1, Specc1l, Map1a, Eml2, Stmn1, Atxn7, Bbof1, Ttbk2, Ccdc88c, Apc, Tpx2,
Tbcd

GO term: negative regulation of microtubule polymerization or depolymerization
Any process that stops, prevents, or reduces the frequency, rate or extent of microtubule polymerization or depolymerization.
Identifier: GO:0031111
Synonyms: down regulation of microtubule polymerization or depolymerization; down-regulation of microtubule polymerization or depolymerization; downregulation of microtubule polymerization or depolymerization
Parent terms: is a regulation of microtubule polymerization or depolymerization; is a negative regulation of cytoskeleton organization
Regulates: negatively regulates microtubule polymerization or depolymerization
Child terms with annotated genes: negative regulation of microtubule depolymerization (39); negative regulation of microtubule polymerization (16)
